Organism: Canis lupus familiaris
Source: Gene Ontology annotations
Aspect: molecular function
Evidence codes: IBA biological aspect of ancestor; IEA electronic annotation

Genes annotated directly (1):
- PIR (pirin): enables, IEA; IBA

GO term: quercetin 2,3-dioxygenase activity
Catalysis of the reaction: H+ + O2 + quercetin = 2-(3,4-dihydroxybenzoyloxy)-4,6-dihydroxybenzoate + CO.
Identifier: GO:0008127
Parent terms: is a oxidoreductase activity, acting on single donors with incorporation of molecular oxygen, incorporation of two atoms of oxygen
